# replication fork reversal

Organism: Dictyostelium discoideum
Source: Gene Ontology annotations
Aspect: biological process
Evidence codes: IBA biological aspect of ancestor

Replication fork processing that involves the unwinding of blocked forks to form four-stranded structures resembling Holliday junctions, which are subsequently resolved.

Genes annotated directly (3):
- DDB_G0274965 (CHR group protein): involved in, IBA
- DG1080 (CHR group protein): involved in, IBA
- DDB_G0274777 (DEAD/DEAH box helicase domain-containing protein): involved in, IBA

Identifier: GO:0071932
Parent terms: is a replication fork processing
